# dATP diphosphatase activity

Organism: Gallus gallus
Source: Gene Ontology annotations
Aspect: molecular function
Evidence codes: IEA electronic annotation

Catalysis of the reaction: dATP + H2O = dAMP + H+ + diphosphate.

Genes annotated directly (1):
- NUDT1 (nudix hydrolase 1): enables, IEA

Identifier: GO:0008828
Synonyms: 2-hydroxy-(d)ATP pyrophosphatase activity; 2-hydroxy-(deoxy)adenosine-triphosphate pyrophosphatase activity; dATP pyrophosphohydrolase activity
Parent terms: is a nucleoside triphosphate diphosphatase activity
